ZNF684 (zinc finger protein 684)
Homo sapiens, ChEA3 tissue library, adipose

Content: genes co-expressed with the factor in samples of this tissue

Co-expressed genes (300):
TSNAX, RNF170, ZNF738, MTRF1, RPP30, ZNF677, CCDC59, ADAT2, SCP2, NUP42, ERMARD, TRAPPC13, MRFAP1L1, ZNF230, ZNF639, SLC25A40, ZMYM5, RAB33B, RMP64, CAPZA2, CCT6B, POLR3F, PCGF6, FYTTD1, MIS12,
GOLGA7, DBR1, EID1, STAM2, DYNLT3, HTATSF1, VAMP7, YIPF6, ZNF195, ZDHHC6, C17orf75, TBP, EEF1AKMT2, ZC3H15, ACBD5, SCRN3, PIGC, LAMTOR3, ACTR6, TMEM126B, TMEM167B, PARP2, PSMC1, CCDC174, COMMD2,
NUDT12, SLC25A30, OSTM1, BCAP29, NDUFA5, FSAF1, UBE2A, ZMYM6, CEBPG, PUS10, PSMA3, OARD1, ESD, NGLY1, DNAJC7, CCDC121, SAXO6, ZCWPW2, TSPAN31, TRMT13, ABRAXAS2, DDX1, RMDN1, RBM34, NKAPD1,
UFL1, MTNAP1, TM2D3, OTUD6B, UPF3B, COG6, LRRC34, LEPROT, LIG4, LRRIQ3, VEZT, TUBE1, OLA1, C1orf52, RABL3, PSMC6, METTL14, CEP44, EBAG9, SEPSECS, RARS2, URI1, ORMDL1, LYRM7, METTL18,
UBA5, HSDL1, ASB8, NXT2, COIL, SLU7, MNS1, LZTFL1, MPHOSPH10, ODR4, BORCS7, SPRYD7, NCBP2, C9orf85, BTF3L4, TTC33, RPL22, COPS4, PPP2R3C, TAF9B, NSRP1, TATDN3, WBP4, GORAB, ALG6,
MED7, ZNF599, DDX18, ANKRD49, VPS29, RRAGB, RFXAP, QTMAN, PPP1CC, MCUR1, PEX2, CEP20, LRRC40, COPS5, NACA, TTC32, HPF1, CGRRF1, UFM1, PTGR2, COMMD8, ASF1A, NR2C1, TAPT1, BRAP,
CBR4, GLOD4, LEPROTL1, SREK1IP1, FBXO3, PPIL3, BET1, SMC3, CCN6, FPGT, JKAMP, RBM25, TSN, SMIM30, LYRM2, UBA3, GTPBP10, PHAX, RBM18, C1D, SEPTIN2, SAR1A, TSPAN6, LAPTM4A, MAPDA,
PLEKHF2, C11orf58, SELENOF, H2AZ2, SACM1L, ANKRA2, CDADC1, PNN, CHMP2B, ESF1, TIMM21, MFSD8, ZBTB6, ZBTB14, LIMA1, ZRANB2, LRRC39, SUMO1, KATNBL1, TTC1, TMEM168, CGGBP1, DSN1, RWDD3, FHIP2A,
SFR1, SRP19, VAMP3, ELMOD2, IMPACT, VPS4B, MICU2, ZNF613, ZFP14, TMA16, STX12, BLZF1, PSMD12, KRCC1, TDP2, THAP5, CRYZL1, C10orf88, TTF1, AZI2, OCIAD1, CEP57, CLINT1, SSB, ARL1,
SRP9, AP1AR, AP3M1, LSM8, ZNF350, NGDN, TRMT11, POLR2M, ARL14EP, UACA, RNFT1, RPAIN, NIPAL2, ACYP1, TYW5, ZNF25, DORIP1, FAM204A, TRIQK, BIVM, ATG4C, AIDA, RPAP3, RNF14, ATPSCKMT,
PDCD6IP, ZBED8, CHURC1, ETFRF1, PCNP, ETAA1, THUMPD1, PRPF38B, RPS6KB1, BCAS2, DCUN1D4, GCNA, C18ORF21, ZNF558, ZCCHC10, ARL6IP5, ABHD10, ATAD1, SLC35A1, TMEM14A, TRMT10A, MRPS14, VPS45, CIRSR, ZNF449,
MYNN, MORF4L1, CAAP1, SCFD1, PSMA4, ZNF682, DCPH1, DDX55, ATF2, BRCC3, NUP54, TBC1D15, NUP107, ST13, RPL23AP7, RPL7, SERINC3, CLDND1, ATG14, CMPK1, FANCL, HDIP1, SUPT7L, C2orf69, MOCS2
